Organism: Gallus gallus
Source: Gene Ontology annotations
Aspect: biological process
Evidence codes: IEA electronic annotation

Genes annotated directly (1):
- AXIN1 (axin 1): involved in, IEA

GO term: beta-catenin destruction complex assembly
The aggregation, arrangement and bonding together of a set of components to form a beta-catenin destruction complex.
Identifier: GO:1904885
Synonyms: APC-Axin-1-beta-catenin complex assembly; APC-Axin-1-beta-catenin complex formation; Axin-APC-beta-catenin-GSK3B complex assembly; Axin-APC-beta-catenin-GSK3B complex formation; BDC assembly; BDC formation
Parent terms: is a protein-containing complex assembly
